# optic atrophy

Organism: Saccharomyces cerevisiae S288C
Source: Alliance of Genome Resources disease annotations
Evidence codes: IEA electronic annotation; ISS sequence or structural similarity

An optic nerve disease that is characterized the death of the retinal ganglion cell axons that comprise the optic nerve.

Associated genes (12):
- RPL24B (60S ribosomal protein eL24 RPL24B): implicated via orthology, IEA based on Rpl24 (Mmu)
- PAC2 (Pac2p): implicated via orthology, IEA based on TBCE (Hsa)
- ETR1 (enoyl-): implicated via orthology, IEA based on MECR (Hsa)
- RPL24A (60S ribosomal protein eL24 RPL24A): implicated via orthology, IEA based on Rpl24 (Mmu)
- SDH9 (succinate dehydrogenase SDH9): implicated via orthology, IEA based on SDHA (Hsa)
- ARH1 (NADPH-adrenodoxin reductase): implicated, ISS based on FDXR (Hsa) PMID:28965846
- PNS1 (Pns1p): implicated via orthology, IEA based on SLC44A1 (Hsa)
- MCT1: implicated via orthology, IEA based on MCAT (Hsa)
- MGM1 (dynamin-related GTPase MGM1): implicated via orthology, IEA based on OPA1 (Hsa), Opa1 (Dme), Opa1 (Mmu)
- SNF8 (ESCRT-II subunit protein SNF8): implicated via orthology, IEA based on SNF8 (Hsa)
- RIM1 (Rim1p): implicated via orthology, IEA based on SSBP1 (Hsa)
- SDH1 (succinate dehydrogenase flavoprotein subunit SDH1): implicated via orthology, IEA based on SDHA (Hsa)

Further genes annotated to more specific terms (26):
- ACO1 (aconitate hydratase ACO1)
- AFG3 (AAA family ATPase AFG3)
- ATP6 (F1F0 ATP synthase subunit a)
- COQ4 (ubiquinone biosynthesis protein COQ4)
- DNM1 (dynamin-related GTPase DNM1)
- ENV9 (Env9p)
- GYP8 (GTPase-activating protein GYP8)
- HIT1 (Hit1p)
- MSM1 (methionine--tRNA ligase MSM1)
- NDI1 (NADH-ubiquinone reductase (H(+)-translocating) NDI1)
- PCP1 (rhomboid protease PCP1)
- PRS1 (ribose phosphate diphosphokinase subunit PRS1)
- PRS2 (ribose phosphate diphosphokinase subunit PRS2)
- PRS3 (ribose phosphate diphosphokinase subunit PRS3)
- PRS4 (ribose phosphate diphosphokinase subunit PRS4)
- SEC31 (Sec31p)
- SNC1 (SNAP receptor SNC1)
- SOD2 (superoxide dismutase SOD2)
- TIM13 (protein translocase subunit TIM13)
- TIM8 (protein transporter TIM8)
- TUB1 (alpha-tubulin TUB1)
- TUB3 (alpha-tubulin TUB3)
- YAH1 (adrenodoxin)
- YIM1 (Yim1p)
- YME1 (i-AAA protease YME1)
- YTA12 (m-AAA protease subunit YTA12)

Identifier: DOID:5723
Synonyms: atrophy of optic disc
Parent terms: is a optic nerve disease; is a Atrophy
Child terms with annotated genes: deafness-dystonia-optic neuronopathy syndrome (2); infantile cerebellar-retinal degeneration (1); spastic ataxia (7); Warburg micro syndrome (1); Halperin-Birk syndrome (1); episodic mitochondrial myopathy with optic atrophy and reversible leukoencephalopathy (1); PEHO syndrome (1); childhood-onset dystonia with optic atrophy and basal ganglia abnormalities (1); Behr syndrome (1); Hereditary Optic Atrophies (18)
